TRIM69
Homo sapiens, miEAA, NPInter mature

microRNAs (25):
hsa-miR-125a-3p, hsa-miR-1294, hsa-miR-138-1-3p, hsa-miR-148a-3p, hsa-miR-148b-3p, hsa-miR-187-3p, hsa-miR-1912-3p, hsa-miR-1914-3p, hsa-miR-23a-3p, hsa-miR-23b-3p, hsa-miR-3147, hsa-miR-3168, hsa-miR-34c-3p, hsa-miR-4267, hsa-miR-4277, hsa-miR-4328, hsa-miR-505-3p, hsa-miR-513a-3p, hsa-miR-544a, hsa-miR-552-3p, hsa-miR-582-3p, hsa-miR-606, hsa-miR-764, hsa-miR-873-5p, hsa-miR-9-3p
